Organism: Caenorhabditis elegans
Source: WormEnrichr library Coexpression Predicted GO Cellular Component 2018
Set type: genes predicted for the term from their co-expression with genes already linked to it

Genes (130):
- abi-1 (SH3 domain-containing protein)
- acly-2 (ATP-citrate synthase)
- acs-4 (long-chain-fatty-acid--CoA ligase)
- aka-1 (FYVE-type domain-containing protein)
- atl-1 (Serine/threonine-protein kinase ATR;non-specific serine/threonine protein kinase)
- C53H9.2 (Large subunit GTPase 1 homolog)
- car-1 (Protein LSM14 homolog car-1)
- catp-6 (Cation-transporting ATPase 13A3;Cation-transporting P-type ATPase N-terminal domain-containing protein;putative cation-transporting ATPase catp-6)
- cdc-48.1 (Transitional endoplasmic reticulum ATPase homolog 1)
- ced-3 (Cell death protein 3 subunit p17)
- cgh-1 (ATP-dependent RNA helicase cgh-1)
- chc-1 (putative clathrin heavy chain 1)
- cin-4 (DNA topoisomerase-like protein cin-4)
- clk-2 (Telomere length regulation protein clk-2)
- cpar-1 (Histone H3-like centromeric protein cpar-1)
- csr-1 (Piwi domain-containing protein)
- cul-3 (Cullin family profile domain-containing protein;Cullin neddylation domain-containing protein;Cullin-3)
- cye-1 (G1/S-specific cyclin-E)
- cyld-1 (ubiquitinyl hydrolase 1)
- daf-2 (Insulin-like receptor subunit beta;Protein kinase domain-containing protein;receptor protein-tyrosine kinase)
- dcaf-1 (DDB1- and CUL4-associated factor homolog 1)
- deps-1 (P-granule-associated protein deps-1)
- dgtr-1 (Acyltransferase)
- dkf-2 (Serine/threonine-protein kinase dkf-2)
- dna-2 (DNA replication ATP-dependent helicase/nuclease DNA2)
- dro-1 (Protein Dr1)
- dyn-1 (Dynamin)
- efa-6 (Exchange factor for Arf-6)
- egg-4 (Inactive protein-tyrosine phosphatase egg-4)
- egg-5 (Inactive protein-tyrosine phosphatase egg-5)
- egl-4 (cGMP-dependent protein kinase;cGMP-dependent protein kinase egl-4)
- F22G12.4 (ANK_REP_REGION domain-containing protein;FYVE-type domain-containing protein)
- F25G6.9 (Signal recognition particle 14 kDa protein)
- F26F2.7 (Protein TAPT1 homolog)
- F44E7.4 (Insulin-degrading enzyme)
- F46F11.1 (Inositol hexakisphosphate and diphosphoinositol-pentakisphosphate kinase)
- fln-1 (Calponin-homology (CH) domain-containing protein;FiLamiN (actin binding protein) homolog)
- gei-17 (E3 SUMO-protein ligase gei-17)
- gla-3 (C3H1-type domain-containing protein)
- gld-1 (Female germline-specific tumor suppressor gld-1)
- gld-4 (Poly(A) RNA polymerase gld-4)
- glh-2 (ATP-dependent RNA helicase glh-2)
- glp-1 (glp-1/Notch intracellular domain)
- gnrr-4 (G-protein coupled receptors family 1 profile domain-containing protein)
- gtbp-1 (Ras GTPase-activating protein-binding protein gtbp-1)
- him-6 (RecQ-like DNA helicase blm-1)
- hpo-11 (Protein kinase domain-containing protein)
- hrde-1 (Argonaute protein hrde-1)
- hsp-1 (Heat shock protein hsp-1)
- hsp-90 (Heat shock protein 90)
- hxk-1 (Phosphotransferase)
- ima-2 (Importin subunit alpha-2)
- inpp-5K (Inositol polyphosphate 5-phosphatase)
- itsn-1 (Intersectin-1;SH3 domain-containing protein)
- K04C1.5 (non-specific serine/threonine protein kinase)
- kca-1 (Kinesin Cargo Adaptor)
- klp-18 (Kinesin motor domain-containing protein)
- larp-1 (La-related protein 1)
- let-765 (Protein strawberry notch homolog)
- letm-1 (Mitochondrial proton/calcium exchanger protein)
- lin-23 (F-box domain-containing protein;F-box/WD repeat-containing protein lin-23)
- lin-41 (Protein lin-41)
- lip-1 (Dual specificity protein phosphatase lip-1)
- lst-4 (PX domain-containing protein;Sorting nexin lst-4)
- luc-7L3 (Luc7-like protein 3)
- marc-6 (RING-type E3 ubiquitin transferase)
- mars-1 (Methionine--tRNA ligase, cytoplasmic;tRNA-binding domain-containing protein)
- met-2 (Histone-lysine N-methyltransferase met-2)
- mex-1 (C3H1-type domain-containing protein)
- mre-11 (Double-strand break repair protein mre-11)
- mrp-4 (Multidrug resistance-associated protein 1)
- nfx-1 (Transcriptional repressor NF-X1 homolog)
- nhl-2 (B box-type domain-containing protein)
- nmy-2 (Myosin-11)
- npp-9 (Nuclear Pore complex Protein)
- nprt-1 (Nicotinate phosphoribosyltransferase)
- obr-4 (Oxysterol-binding protein)
- ocrl-1 (Rho-GAP domain-containing protein)
- ogdh-1 (2-oxoglutarate dehydrogenase, mitochondrial;oxoglutarate dehydrogenase (succinyl-transferring))
- oma-2 (CCCH-type zinc finger protein oma-2)
- osm-3 (Osmotic avoidance abnormal protein 3)
- pad-1 (Protein pad-1)
- par-4 (Serine/threonine-protein kinase par-4)
- parp-1 (Poly)
- phka-1 (Phosphorylase b kinase regulatory subunit;putative phosphorylase b kinase regulatory subunit alpha)
- pitr-1 (Phosphate transporter)
- ppfr-4 (Serine/threonine-protein phosphatase 4 regulatory subunit ppfr-4)
- ppw-1 (Piwi domain-containing protein)
- prg-1 (Piwi-like protein 1)
- psme-4 (Proteasome activator complex subunit 4)
- ptc-1 (Protein patched homolog 1;SSD domain-containing protein)
- puf-5 (Pumilio domain-containing protein 5)
- puf-8 (PUM-HD domain-containing protein)
- R05D3.12 (DNA topoisomerase 2;Putative DNA topoisomerase 2, mitochondrial)
- rabx-5 (Rab5 GDP/GTP exchange factor)
- rde-1 (Piwi domain-containing protein)
- rde-12 (DEAD-box ATP-dependent RNA helicase rde-12)
- rme-2 (EGF-like domain-containing protein)
- rme-8 (J domain-containing protein)
- rnp-8 (RRM domain-containing protein)
- rpn-2 (26S proteasome non-ATPase regulatory subunit 1)
- rrf-3 (RNA-directed RNA polymerase)
- rtel-1 (Regulator of telomere elongation helicase 1 homolog)
- sart-3 (Spliceosome associated factor 3, U4/U6 recycling protein)
- sel-5 (Serine/threonine-protein kinase sel-5)
- sep-1 (Separin homolog sep-1)
- skn-1 (BZIP domain-containing protein;Protein skinhead-1)
- smc-6 (Structural maintenance of chromosomes protein 6 homolog smc-6)
- sqv-4 (UDP-glucose 6-dehydrogenase)
- T05H10.1 (Ubiquitin carboxyl-terminal hydrolase 47)
- taf-6.2 (TAF6 C-terminal HEAT repeat domain-containing protein)
- tbc-8 (Rab GTPase-activating protein tbc-8)
- tdc-1 (Tyrosine decarboxylase)
- trpp-8 (Trafficking protein particle complex subunit 8)
- uba-1 (E1 ubiquitin-activating enzyme)
- ubxn-3 (UBX domain-containing protein 3)
- unc-16 (JNK-interacting protein)
- unc-26 (Synaptojanin)
- vha-7 (V-type proton ATPase 116 kDa subunit a 4)
- vit-2 (Vitellogenin-2)
- vps-35 (Vacuolar protein sorting-associated protein 35)
- wago-1 (Argonaute protein wago-1)
- wdr-5.3 (WD repeat-containing protein wdr-5.3)
- wrn-1 (ATP-dependent helicase wrn-1)
- Y54E2A.4 (Activating signal cointegrator 1 complex subunit 3;SEC63 domain-containing protein)
- ZC266.1 (G-protein coupled receptors family 1 profile domain-containing protein)
- zim-3 (C2H2-type domain-containing protein)
- zyg-11 (Early embryogenesis protein zyg-11)
- zyg-8 (Serine/threonine-protein kinase zyg-8)
- zyg-9 (Zygote defective protein 9)

Set: clathrin coat of endocytic vesicle (GO:0030128)
